# protein localization to presynapse

Organism: Drosophila melanogaster
Source: Gene Ontology annotations
Aspect: biological process
Evidence codes: IMP mutant phenotype

A process in which a protein is transported to, or maintained in, a location within a presynapse.

Genes annotated directly (1):
- Git (G protein-coupled receptor kinase interacting ArfGAP): involved in, IMP PMID:24882013

Further genes annotated to more specific terms (1):
- Sec5 (Secretory 5)

Identifier: GO:1905383
Synonyms: protein localisation in presynapse; protein localisation to presynapse; protein localization in presynapse; recruitment of presynaptic proteins
Parent terms: is a protein localization to synapse
Child terms with annotated genes: anterograde axonal protein transport (1)
